Organism: Homo sapiens
Source: miEAA, GO Annotations indirect mature

microRNAs (50):
- hsa-miR-3685
- hsa-miR-320b
- hsa-miR-1908-3p
- hsa-miR-4284
- hsa-miR-30e-5p
- hsa-miR-6779-3p
- hsa-miR-6079
- hsa-miR-4769-3p
- hsa-miR-1236-3p
- hsa-miR-30a-5p
- hsa-miR-6774-5p
- hsa-miR-196a-3p
- hsa-miR-1268b
- hsa-miR-4727-5p
- hsa-miR-4252
- hsa-miR-320a-3p
- hsa-miR-4793-3p
- hsa-miR-544a
- hsa-miR-6821-5p
- hsa-miR-423-5p
- hsa-miR-671-5p
- hsa-miR-4665-3p
- hsa-miR-6817-5p
- hsa-miR-7703
- hsa-miR-635
- hsa-miR-1268a
- hsa-miR-1228-3p
- hsa-miR-155-3p
- hsa-miR-4538
- hsa-miR-1299
- hsa-miR-30b-5p
- hsa-miR-30d-5p
- hsa-miR-24-3p
- hsa-miR-4267
- hsa-miR-877-3p
- hsa-miR-508-5p
- hsa-miR-4453
- hsa-miR-875-3p
- hsa-miR-342-3p
- hsa-miR-148b-3p
- hsa-miR-766-3p
- hsa-miR-140-3p
- hsa-miR-6128
- hsa-miR-30c-5p
- hsa-miR-4537
- hsa-miR-6828-5p
- hsa-miR-1292-3p
- hsa-miR-6720-5p
- hsa-miR-6738-3p
- hsa-miR-5001-3p

microRNA set: regulation of intestinal absorption (GO:1904478)
